CCDC59 (Homo sapiens): relations recorded in curated interaction databases

CCDC59 interacts with APP (BioGRID) [PMID 21244100, 21832049]; ARGLU1 (IntAct) [PMID 30698747]; ARMCX3 (IntAct/BioGRID) [PMID 28514442, 33961781]; ATG12 (IntAct) [PMID 17353931]; BRF2 (IntAct) [PMID 17353931]; CASP4 (IntAct) [PMID 17353931]; CCNF (BioGRID) [PMID 33729478]; CDC20 (IntAct/BioGRID) [PMID 17353931]; CEBPZ (IntAct/BioGRID) [PMID 28514442, 33961781]; CENPB (IntAct/BioGRID) [PMID 28514442, 33961781]; COG4 (IntAct/BioGRID) [PMID 28514442, 33961781]; CSNK2A2 (IntAct/BioGRID) [PMID 23455922]; DAP3 (IntAct/BioGRID) [PMID 28514442]; DCP1A (IntAct/BioGRID) [PMID 28514442]; DDX24 (BioGRID) [PMID 35864588]; DDX51 (IntAct/BioGRID) [PMID 28514442, 33961781]; DDX52 (IntAct/BioGRID) [PMID 28514442]; DEDD (IntAct/BioGRID) [PMID 17353931]; DGCR8 (BioGRID) [PMID 33961781]; DPF2 (BioGRID) [PMID 28533407]; EDC3 (IntAct/BioGRID) [PMID 28514442, 33961781]; EPHB4 (IntAct/BioGRID) [PMID 35384245]; ESR1 (IntAct/BioGRID) [PMID 31527615]; ESR2 (BioGRID) [PMID 29509190]; EXOSC7 (BioGRID) [PMID 34133714].
CCDC59 interacts with FOXA1 (BioGRID) [PMID 27926873]; FOXL2 (IntAct/BioGRID) [PMID 25609649]; FTSJ3 (BioGRID) [PMID 33961781]; GAPDHS (IntAct/BioGRID) [PMID 28514442, 33961781]; GPRASP2 (BioGRID) [PMID 24778252]; H1-7 (BioGRID) [PMID 33961781]; H2BC10 (IntAct/BioGRID) [PMID 25281560]; H2BC4 (IntAct/BioGRID) [PMID 25281560]; H2BC6 (IntAct/BioGRID) [PMID 25281560]; H2BC7 (IntAct/BioGRID) [PMID 25281560]; H2BC8 (IntAct/BioGRID) [PMID 25281560]; HAUS1 (IntAct/BioGRID) [PMID 28514442, 33961781]; HAUS4 (IntAct/BioGRID) [PMID 28514442, 33961781]; HDLBP (BioGRID) [PMID 36244648]; HERC5 (IntAct/BioGRID) [PMID 28514442, 33961781]; HNF4A (BIND) [PMID 14988562]; IFI27L1 (BioGRID) [PMID 33961781]; ILF2 (BioGRID) [PMID 26186194]; ILK (IntAct) [PMID 17353931]; IPO5 (IntAct/BioGRID) [PMID 28514442, 35271311]; KLF8 (IntAct/BioGRID) [PMID 35140242]; KRR1 (BioGRID) [PMID 33961781]; LENG8 (IntAct/BioGRID) [PMID 28514442, 33961781]; LRP2 (IntAct/BioGRID) [PMID 28514442, 33961781]; MAGEA8 (IntAct/BioGRID) [PMID 32296183].
CCDC59 interacts with MAGED1 (IntAct/BioGRID) [PMID 17353931]; MOB4 (IntAct/BioGRID) [PMID 17353931]; MRPL30 (BioGRID) [PMID 33961781]; MRPS18C (IntAct/BioGRID) [PMID 28514442, 33961781]; MRPS21 (BioGRID) [PMID 33961781]; MRPS24 (IntAct/BioGRID) [PMID 28514442, 33961781]; MRPS26 (BioGRID) [PMID 33961781]; MRPS31 (IntAct/BioGRID) [PMID 28514442, 33961781]; MRPS35 (IntAct/BioGRID) [PMID 28514442]; MRPS5 (IntAct/BioGRID) [PMID 28514442, 33961781]; MRPS7 (BioGRID) [PMID 33961781]; MRPS9 (IntAct/BioGRID) [PMID 28514442, 33961781]; MYBBP1A (IntAct/BioGRID) [PMID 28514442]; MYC (BioGRID) [PMID 35013218]; MYCN (BioGRID) [PMID 35013218]; NEIL1 (BioGRID) [PMID 33961781]; NIFK (BioGRID) [PMID 33961781, 34079125]; NKX2-1 (IntAct) [PMID 11152647]; NOA1 (IntAct/BioGRID) [PMID 28514442, 33961781]; NPM1 (BioGRID) [PMID 35271311]; NPM3 (BioGRID) [PMID 35271311]; NR3C1 (BioGRID) [PMID 31182584]; PAK5 (IntAct/BioGRID) [PMID 17353931]; PHB1 (BioGRID) [PMID 27025967]; PLEKHA4 (BioGRID) [PMID 31091453].
CCDC59 interacts with POP7 (IntAct/BioGRID) [PMID 28514442]; PTBP3 (IntAct) [PMID 22575643]; PTCD3 (IntAct/BioGRID) [PMID 28514442]; QKI (BioGRID) [PMID 34133714]; RAF1 (BioGRID) [PMID 36244648]; RANBP6 (IntAct/BioGRID) [PMID 28514442, 33961781]; RARA (BioGRID) [PMID 35271311]; RBM34 (IntAct/BioGRID) [PMID 28514442]; RHOB (BioGRID) [PMID 34079125]; RNF167 (IntAct/BioGRID) [PMID 17353931]; RPL11 (BioGRID) [PMID 33961781]; RPL15 (BioGRID) [PMID 33961781]; RPL18A (BioGRID) [PMID 33961781]; RPL26L1 (IntAct/BioGRID) [PMID 28514442, 33961781]; RPL3 (BioGRID) [PMID 33961781]; RPL31 (BioGRID) [PMID 33961781]; RPL36AL (IntAct/BioGRID) [PMID 28514442, 33961781]; RPL7A (BioGRID) [PMID 33961781]; RPS10 (BioGRID) [PMID 33961781]; RPS14 (IntAct/BioGRID) [PMID 28514442]; RPS19 (BioGRID) [PMID 33961781]; RPS24 (BioGRID) [PMID 34079125]; RPS6 (BioGRID) [PMID 34079125]; RPS8 (BioGRID) [PMID 33961781]; RPSA2 (BioGRID) [PMID 33961781].
CCDC59 interacts with SERF2 (BioGRID) [PMID 33961781]; SNRNP70 (IntAct/BioGRID) [PMID 28514442]; SPOUT1 (IntAct/BioGRID) [PMID 28514442]; SRBD1 (IntAct/BioGRID) [PMID 28514442, 33961781]; SRSF1 (BioGRID) [PMID 33961781]; SYNCRIP (IntAct/BioGRID) [PMID 28514442]; TNFRSF14 (IntAct) [PMID 17353931]; TNIP2 (BioGRID) [PMID 27609421]; TRAF6 (IntAct) [PMID 17353931]; TSC22D1 (IntAct) [PMID 17353931]; TUT7 (IntAct/BioGRID) [PMID 28514442, 33961781]; URB1 (IntAct/BioGRID) [PMID 28514442, 33961781]; URB2 (IntAct/BioGRID) [PMID 28514442, 33961781]; VHL (IntAct/BioGRID) [PMID 17353931]; ZNF346 (IntAct/BioGRID) [PMID 28514442, 33961781]; ZNF483 (IntAct/BioGRID) [PMID 28514442]; ZNF638 (IntAct/BioGRID) [PMID 28514442]; ZRANB1 (BioGRID) [PMID 35944360].